Organism: Homo sapiens
Source: Gene Ontology annotations
Aspect: biological process
Evidence codes: IBA biological aspect of ancestor; IDA direct assay; IEA electronic annotation

Genes annotated directly (2):
- AANAT (aralkylamine N-acetyltransferase): involved in, IDA PMID:11313340; IEA
- ASMT (acetylserotonin O-methyltransferase): involved in, IDA PMID:22775292; IBA; IEA

GO term: melatonin biosynthetic process
The chemical reactions and pathways resulting in the formation of melatonin (N-acetyl-5-methoxytryptamine).
Identifier: GO:0030187
Synonyms: melatonin anabolism; melatonin biosynthesis; melatonin formation; melatonin synthesis
Parent terms: is a melatonin metabolic process; is a indole-containing compound biosynthetic process; is a hormone biosynthetic process
